Organism: Homo sapiens
Source: Probes & Drugs

Targets (7):
- ITGAV (integrin subunit alpha V): biochemical pActivity 8.4; cellular pActivity 6.69
- ITGA2B (integrin subunit alpha 2b): biochemical pActivity 5.8
- ITGB1 (integrin subunit beta 1): biochemical pActivity 7.81; cellular pActivity 7.81
- ITGB3 (integrin subunit beta 3): antagonist; biochemical pActivity 8.5; cellular pActivity 6.81; drug target
- ITGA5 (integrin subunit alpha 5): biochemical pActivity 7.81; cellular pActivity 7.81
- ITGB6 (integrin subunit beta 6): biochemical pActivity 6.06; cellular pActivity 5.0
- ITGB5 (integrin subunit beta 5): biochemical pActivity 8.4; cellular pActivity 6.69

Compound: CILENGITIDE
